CMTM4 (Homo sapiens): relations recorded in MSigDB transcription factor motif sets

CMTM4 has its expression controlled by HNF1A; HOXA4; HSF1; HSF2; MEIS1; NKX2-1; PAX6; SMAD4; TCF3; ZEB1.